# synaptic cleft

Organism: Homo sapiens
Source: SynGO expert annotations, shown on human orthologs

Genes annotated directly (18):
- ACHE (acetylcholinesterase (Yt blood group)): (Intact tissue, Antibody, Electron Microscopy) PMID 26820598
- APOE (apolipoprotein E): (Intact tissue, Antibody, Confocal, Western blot, Biochemical fractionation) PMID 22637583
- C1QL1 (complement C1q like 1): (Intact tissue, Antibody, Electron Microscopy) PMID 25611509
- C1QL2 (complement C1q like 2): (Intact tissue, Antibody, Electron Microscopy, Super resolution) PMID 27133466
- C1QL3 (complement C1q like 3): (Intact tissue, Antibody, Super resolution) PMID 27133466
- CBLN1 (cerebellin 1 precursor): (Intact tissue, Antibody, Electron Microscopy) PMID 19250438
- CBLN2 (cerebellin 2 precursor): (Intact tissue, Genetic transformation, Electrophysiology) PMID 36205393
- CBLN3 (cerebellin 3 precursor): (Intact tissue, Antibody, Electron Microscopy) PMID 17331201
- CBLN4 (cerebellin 4 precursor): (Cell-free system, Intact tissue, Genetic transformation, Over-expression, Electrophysiology, Confocal) PMID 35544694
- LAMA2 (laminin subunit alpha 2): (Intact tissue, Antibody, Confocal) PMID 9396756
- LAMA4 (laminin subunit alpha 4): (Intact tissue, Antibody, Confocal) PMID 9396756
- LAMA5 (laminin subunit alpha 5): (Intact tissue, Antibody, Confocal) PMID 9396756
- LAMB2 (laminin subunit beta 2): (Intact tissue, Antibody, Confocal) PMID 9396756
- LAMC1 (laminin subunit gamma 1): (Intact tissue, Antibody, Confocal) PMID 9396756
- LGI1 (leucine rich glioma inactivated 1): (Intact tissue, Cultured neurons, Antibody, Electron Microscopy, Confocal, Biochemical fractionation) PMID 20133599
- NPTX1 (neuronal pentraxin 1): (Cultured neurons, Antibody, Confocal) PMID 29024665
- NPTX2 (neuronal pentraxin 2): (Intact tissue, Cultured neurons, Over-expression, Antibody, Electron Microscopy, Confocal, IP + WB/MSMS) PMID 10399937
- NXPH1 (neurexophilin 1): (Intact tissue, Over-expression, Electron Microscopy) PMID 24639499

Further genes annotated to more specific terms (4):
TNC, MMP9, SPARCL1, AGRN

Identifier: GO:0043083
Parent terms: under synapse
Child terms with annotated genes: extracellular matrix of synaptic cleft (5)
